# neuronal dense core vesicle lumen (GO:0099013)

Organism: Rattus norvegicus
Source: miEAA, GO Annotations indirect mature

microRNAs (3):
rno-miR-206-3p, rno-miR-320-3p, rno-miR-1-3p
